Organism: Bos taurus
Source: Gene Ontology annotations
Aspect: cellular component
Evidence codes: IBA biological aspect of ancestor

Genes annotated directly (2):
- CDC45 (cell division cycle 45): part of, IBA
- ORC3 (origin recognition complex subunit 3): part of, IBA

Further genes annotated to more specific terms (8):
- GINS1 (GINS complex subunit 1)
- GINS3 (GINS complex subunit 3)
- GINS4 (GINS complex subunit 4)
- MCM2 (minichromosome maintenance complex component 2)
- MCM3 (minichromosome maintenance complex component 3)
- MCM5 (minichromosome maintenance complex component 5)
- MCM6 (minichromosome maintenance complex component 6)
- MCM7 (minichromosome maintenance complex component 7)

GO term: DNA replication preinitiation complex
A protein-DNA complex assembled at eukaryotic DNA replication origins immediately prior to the initiation of DNA replication. The preinitiation complex is formed by the assembly of additional proteins onto an existing prereplicative complex. In budding yeast, the additional proteins might include Cdc45p, Sld2p, Sld3p, Dpb11p, DNA polymerases, and others; in fission yeast the GINS complex is present.
Identifier: GO:0031261
Synonyms: pre-IC
Parent terms: is a protein-DNA complex; is a nuclear protein-containing complex; part of nucleoplasm
Child terms with annotated genes: GINS complex (3); CMG complex (9)
